Laurence-Moon syndrome
Saccharomyces cerevisiae S288C, Alliance of Genome Resources disease annotations

A syndrome characterized by pituitary dysfunction, childhood onset ataxia, peripheral neuropathy, spastic paraplegia, and chorioretinopathy that has material basis in homozygous or compound heterozygous mutation in the PNPLA6 gene on chromosome 19p13.2.

Identifier: DOID:1930
Synonyms: LNMS
Parent terms: is a autosomal recessive disease; is a hypothalamic disease; is a syndrome; is a Multiple Abnormalities
Evidence codes: IEA electronic annotation

Associated genes (1):
- NTE1 (lysophospholipase): implicated via orthology, IEA based on PNPLA6 (Hsa)
